Peyer's patch
Mus musculus, Alliance of Genome Resources curated wild-type expression

Identifier: EMAPA:19028
Parent terms: part of lymphatic system
Child terms with annotated genes: Peyer's patch germinal center (2); small intestine Peyer's patch (1)
Aspect: anatomical structure

Genes expressed here (270):
- Cdc14a: (TS28, knock-in reporter) PMID:24194600
- Mpzl2: (TS28, knock-in reporter) PMID:24194600
- Vcam1: (TS24, immunohistochemistry) PMID:11238592; (TS24, immunohistochemistry) PMID:22354913; 2 more
- Abcg8 (ATP binding cassette subfamily G member 8): (TS28, knock-in reporter) PMID:24194600
- Ptcd3: (TS28, knock-in reporter) PMID:24194600
- Cul4a: (TS28, knock-in reporter) PMID:24194600
- Nek2: (TS28, knock-in reporter) PMID:24194600
- Rnaset2b: (TS28, knock-in reporter) PMID:24194600
- Acap1: (TS28, knock-in reporter) PMID:24194600
- Adar: (TS28, knock-in reporter) PMID:24194600
- Tada1: (TS28, knock-in reporter) PMID:24194600
- Tspan18: (TS28, knock-in reporter) PMID:24194600
- Rgp1: (TS28, knock-in reporter) PMID:24194600
- AI837181: (TS28, knock-in reporter) PMID:24194600
- Nup37: (TS28, knock-in reporter) PMID:24194600
- Pip5k1c: (TS28, knock-in reporter) PMID:24194600
- Gimap6: (TS28, knock-in reporter) PMID:24194600
- Foxo3: (TS28, knock-in reporter) PMID:24194600
- Pibf1: (TS28, knock-in reporter) PMID:24194600
- Jup (junction plakoglobin): (TS28, knock-in reporter) PMID:24194600
- Gpr137b: (TS28, knock-in reporter) PMID:24194600
- Gfpt1 (glutamine fructose-6-phosphate transaminase 1): (TS28, knock-in reporter) PMID:24194600
- Fam13b: (TS28, knock-in reporter) PMID:24194600
- Ric8a: (TS28, knock-in reporter) PMID:24194600
- Coq2: (TS28, knock-in reporter) PMID:24194600
- Ccl19: (TS25, RNA in situ) PMID:11238592
- Cnbp: (TS28, knock-in reporter) PMID:24194600
- Prkab1: (TS28, knock-in reporter) PMID:24194600
- Csf1r: (TS25, immunohistochemistry) PMID:10330270
- Bach1: (TS28, knock-in reporter) PMID:24194600
- Zfyve21: (TS28, knock-in reporter) PMID:24194600
- Rbm4b (RNA binding motif protein 4B): (TS28, knock-in reporter) PMID:24194600
- Nop10: (TS28, knock-in reporter) PMID:24194600
- Rtn4ip1: (TS28, knock-in reporter) PMID:24194600
- Irak2: (TS28, knock-in reporter) PMID:24194600
- Scamp5: (TS28, knock-in reporter) PMID:24194600
- Rapgef1: (TS28, knock-in reporter) PMID:24194600
- Pom121: (TS28, knock-in reporter) PMID:24194600
- Sesn1: (TS28, knock-in reporter) PMID:24194600
- Bag3: (TS28, knock-in reporter) PMID:24194600
- Ap4e1: (TS28, knock-in reporter) PMID:24194600
- Ilk: (TS28, knock-in reporter) PMID:24194600
- Cdca5: (TS28, knock-in reporter) PMID:24194600
- Dnaja1: (TS28, knock-in reporter) PMID:24194600
- Tmem51: (TS28, knock-in reporter) PMID:24194600
- Cd4: (TS25, immunohistochemistry) PMID:11238592
- Axin2: (TS28, knock-in reporter) PMID:24194600
- Parp1: (TS28, RNA in situ) PMID:18069692
- Adgre1: (TS25, immunohistochemistry) PMID:10330270
- Tmco6: (TS28, knock-in reporter) PMID:24194600
- Adipor2: (TS28, knock-in reporter) PMID:24194600
- Pola2 (polymerase (DNA directed), alpha 2): (TS28, knock-in reporter) PMID:24194600
- Dennd2d: (TS28, knock-in reporter) PMID:24194600
- Zbtb5: (TS28, knock-in reporter) PMID:24194600
- Tatdn2: (TS28, knock-in reporter) PMID:24194600
- Srsf11: (TS28, knock-in reporter) PMID:24194600
- Spi1: (TS28, knock-in reporter) PMID:24194600
- Hemgn: (TS28, knock-in reporter) PMID:24194600
- Tmod2: (TS28, knock-in reporter) PMID:24194600
- Fbxo30: (TS28, knock-in reporter) PMID:24194600
- Dmap1: (TS28, knock-in reporter) PMID:24194600
- Mrpl51: (TS28, knock-in reporter) PMID:24194600
- Med11: (TS28, knock-in reporter) PMID:24194600
- Tnfsf11: (TS24, immunohistochemistry) PMID:22354913; (TS26, immunohistochemistry) PMID:22354913; 1 more
- Otud4: (TS28, knock-in reporter) PMID:24194600
- Emg1: (TS28, knock-in reporter) PMID:24194600
- Ppp1r35: (TS28, knock-in reporter) PMID:24194600
- Vamp8: (TS28, knock-in reporter) PMID:24194600
- Xpnpep3: (TS28, knock-in reporter) PMID:24194600
- Egln3: (TS28, knock-in reporter) PMID:24194600
- Bmp4: (TS28, knock-in reporter) PMID:24194600
- Il7: (TS28, knock-in reporter) PMID:22786774
- Il6st: (TS28, knock-in reporter) PMID:24194600
- Dnajc16: (TS28, knock-in reporter) PMID:24194600
- Ipo8 (importin 8): (TS28, knock-in reporter) PMID:24194600
- Hmga1: (TS28, knock-in reporter) PMID:24194600
- Cmtr2: (TS28, knock-in reporter) PMID:24194600
- Ankib1: (TS28, knock-in reporter) PMID:24194600
- Rer1: (TS28, knock-in reporter) PMID:24194600
- Emc8: (TS28, knock-in reporter) PMID:24194600
- Zwilch: (TS28, knock-in reporter) PMID:24194600
- Zfp871: (TS28, knock-in reporter) PMID:24194600
- Klhdc7a: (TS28, knock-in reporter) PMID:24194600
- Junb: (TS28, knock-in reporter) PMID:24194600
- Ccnt2: (TS28, knock-in reporter) PMID:24194600
- Cldn12: (TS28, knock-in reporter) PMID:24194600
- Clpx: (TS28, knock-in reporter) PMID:24194600
- Chd4: (TS28, knock-in reporter) PMID:24194600
- Elof1: (TS28, knock-in reporter) PMID:24194600
- Ints12: (TS28, knock-in reporter) PMID:24194600
- Smurf1: (TS28, knock-in reporter) PMID:24194600
- Gabarapl2: (TS28, knock-in reporter) PMID:24194600
- Eps8l2 (EPS8-like 2): (TS28, knock-in reporter) PMID:24194600
- Cxcl13: (TS25, RNA in situ) PMID:11238592
- Rdx: (TS28, knock-in reporter) PMID:24194600
- Mast3: (TS28, knock-in reporter) PMID:24194600
- Vps39: (TS28, RT-PCR) PMID:20961651
- Parp14: (TS28, RNA in situ) PMID:18069692
- Nsd3 (nuclear receptor binding SET domain protein 3): (TS28, knock-in reporter) PMID:24194600
- Aqp1: (TS28, knock-in reporter) PMID:24194600
- Nr1d1: (TS28, knock-in reporter) PMID:24194600
- Atp2a2: (TS28, knock-in reporter) PMID:24194600
- Snx18: (TS28, knock-in reporter) PMID:24194600
- Napsa: (TS28, RNA in situ) PMID:11575428
- Tex2: (TS28, knock-in reporter) PMID:24194600
- Gpr183 (G protein-coupled receptor 183): (TS28, knock-in reporter) PMID:24194600
- Sipa1l1: (TS28, knock-in reporter) PMID:24194600
- Cib1: (TS28, knock-in reporter) PMID:24194600
- Csk (c-src tyrosine kinase): (TS28, knock-in reporter) PMID:24194600
- Ap1ar: (TS28, knock-in reporter) PMID:24194600
- Mrps18c: (TS28, knock-in reporter) PMID:24194600
- Adck2: (TS28, knock-in reporter) PMID:24194600
- Epas1: (TS28, knock-in reporter) PMID:24194600
- Tmem161b (transmembrane protein 161B): (TS28, knock-in reporter) PMID:24194600
- Atp5mk: (TS28, knock-in reporter) PMID:24194600
- D1Pas1: (TS28, knock-in reporter) PMID:24194600
- Stard10: (TS28, knock-in reporter) PMID:24194600
- Slc10a2: (TS28, knock-in reporter) PMID:24194600
- Gimap8 (GTPase, IMAP family member 8): (TS28, knock-in reporter) PMID:24194600
- Rrp8: (TS28, knock-in reporter) PMID:24194600
- Trp53: (TS28, knock-in reporter) PMID:24194600
- Rap2b: (TS28, knock-in reporter) PMID:24194600
- Cttn: (TS28, knock-in reporter) PMID:24194600
- Rcc2: (TS28, knock-in reporter) PMID:24194600
- Atg3: (TS28, knock-in reporter) PMID:24194600
- Rin3: (TS28, knock-in reporter) PMID:24194600
- Zbtb43: (TS28, knock-in reporter) PMID:24194600
- Trim59: (TS28, knock-in reporter) PMID:24194600
- Odc1: (TS28, knock-in reporter) PMID:24194600
- Heg1: (TS28, knock-in reporter) PMID:24194600
- Ddx39a: (TS28, knock-in reporter) PMID:24194600
- Comt: (TS28, knock-in reporter) PMID:24194600
- Stk38: (TS28, knock-in reporter) PMID:24194600
- Lrrk1: (TS28, knock-in reporter) PMID:24194600
- Tnip1: (TS28, knock-in reporter) PMID:24194600
- Tor1aip1: (TS28, knock-in reporter) PMID:24194600
- Btbd1: (TS28, knock-in reporter) PMID:24194600
- Bcl3 (B cell leukemia/lymphoma 3): (TS28, knock-in reporter) PMID:24194600
- Ikzf3: (TS28, knock-in reporter) PMID:24194600
- Pawr: (TS28, knock-in reporter) PMID:24194600
- Dnajc14: (TS28, knock-in reporter) PMID:24194600
- Dnajb12: (TS28, knock-in reporter) PMID:24194600
- Alg2: (TS28, knock-in reporter) PMID:24194600
- Sort1: (TS28, knock-in reporter) PMID:24194600
- Mrm3: (TS28, knock-in reporter) PMID:24194600
- Abca3: (TS28, knock-in reporter) PMID:24194600
- Macir: (TS28, knock-in reporter) PMID:24194600
- Nbr1: (TS28, knock-in reporter) PMID:24194600
- Cyp4f16: (TS28, knock-in reporter) PMID:24194600
- Rbm34: (TS28, knock-in reporter) PMID:24194600
- Nup62: (TS28, knock-in reporter) PMID:24194600
- Septin5: (TS28, knock-in reporter) PMID:24194600
- Dbr1: (TS28, knock-in reporter) PMID:24194600
- Cdc34: (TS28, knock-in reporter) PMID:24194600
- Tmem222: (TS28, knock-in reporter) PMID:24194600
- Cnppd1: (TS28, knock-in reporter) PMID:24194600
- Dctn2: (TS28, knock-in reporter) PMID:24194600
- Isca1: (TS28, knock-in reporter) PMID:24194600
- Marveld2: (TS28, knock-in reporter) PMID:24194600
- Ccnb1: (TS28, knock-in reporter) PMID:24194600
- Ptms: (TS28, knock-in reporter) PMID:24194600
- Mettl16: (TS28, knock-in reporter) PMID:24194600
- Aph1a: (TS28, knock-in reporter) PMID:24194600
- Snapin: (TS28, knock-in reporter) PMID:24194600
- Rnf25: (TS28, knock-in reporter) PMID:24194600
- Sdha: (TS28, knock-in reporter) PMID:24194600
- Tgfbrap1 (transforming growth factor, beta receptor associated protein 1): (TS28, RT-PCR) PMID:20961651
- Phkg2: (TS28, knock-in reporter) PMID:24194600
- Iws1: (TS28, immunohistochemistry) PMID:30208029
- Fbxo11: (TS28, knock-in reporter) PMID:24194600
- Cited4: (TS28, knock-in reporter) PMID:24194600
- Tpcn1: (TS28, knock-in reporter) PMID:24194600
- Atn1: (TS28, knock-in reporter) PMID:24194600
- Irf8 (interferon regulatory factor 8): (TS28, knock-in reporter) PMID:24194600
- Nxn: (TS28, knock-in reporter) PMID:24194600
- Mdp1: (TS28, knock-in reporter) PMID:24194600
- Col18a1: (TS28, knock-in reporter) PMID:24194600
- Ube2j1: (TS28, knock-in reporter) PMID:24194600
- Usp38: (TS28, knock-in reporter) PMID:24194600
- Pon2: (TS28, knock-in reporter) PMID:24194600
- Cyp7b1: (TS28, knock-in reporter) PMID:24194600
- Strn3: (TS28, knock-in reporter) PMID:24194600
- Pigq: (TS28, knock-in reporter) PMID:24194600
- Pfdn6: (TS28, knock-in reporter) PMID:24194600
- Parpbp: (TS28, knock-in reporter) PMID:24194600
- Slc15a3 (solute carrier family 15, member 3): (TS28, knock-in reporter) PMID:24194600
- Ncbp3: (TS28, knock-in reporter) PMID:24194600
- Bhlhe40: (TS28, knock-in reporter) PMID:24194600
- Borcs6: (TS28, knock-in reporter) PMID:24194600
- Agpat1: (TS28, knock-in reporter) PMID:24194600
- Sdc4: (TS28, knock-in reporter) PMID:24194600
- Foxo1: (TS28, knock-in reporter) PMID:24194600
- Rasa3: (TS28, knock-in reporter) PMID:24194600
- Zfp346: (TS28, knock-in reporter) PMID:24194600
- Thra: (TS28, knock-in reporter) PMID:24194600
- Aldoa (aldolase A, fructose-bisphosphate): (TS28, knock-in reporter) PMID:24194600
- Psen1: (TS28, knock-in reporter) PMID:24194600
- Arf1: (TS28, knock-in reporter) PMID:24194600
- Fdxacb1: (TS28, knock-in reporter) PMID:24194600
- Cript: (TS28, knock-in reporter) PMID:24194600
- Fastkd5: (TS28, knock-in reporter) PMID:24194600
- Clic5: (TS28, knock-in reporter) PMID:24194600
- Furin: (TS28, knock-in reporter) PMID:24194600
- Toe1 (target of EGR1, member 1 (nuclear)): (TS28, knock-in reporter) PMID:24194600
- Pcnx3: (TS28, knock-in reporter) PMID:24194600
- Lypla1 (lysophospholipase 1): (TS28, knock-in reporter) PMID:24194600
- Pdzd8: (TS28, knock-in reporter) PMID:24194600
- Edn2: (TS28, knock-in reporter) PMID:24194600
- Trim31: (TS28, knock-in reporter) PMID:24194600
- Tfeb: (TS28, knock-in reporter) PMID:24194600
- Ndufv1 (NADH:ubiquinone oxidoreductase core subunit V1): (TS28, knock-in reporter) PMID:24194600
- Mef2b: (TS28, knock-in reporter) PMID:24194600
- Dtx3l: (TS28, RNA in situ) PMID:18069692
- Wdr12 (WD repeat domain 12): (TS28, knock-in reporter) PMID:24194600
- Lpp: (TS28, knock-in reporter) PMID:24194600
- Chmp4c: (TS28, knock-in reporter) PMID:24194600
- Mob2: (TS28, knock-in reporter) PMID:24194600
- Foxp1: (TS28, knock-in reporter) PMID:24194600
- Rrm1: (TS28, knock-in reporter) PMID:24194600
- Kif1b: (TS28, knock-in reporter) PMID:24194600
- Strn4: (TS28, knock-in reporter) PMID:24194600
- Tnfrsf1a: (TS28, knock-in reporter) PMID:24194600
- Nisch: (TS28, knock-in reporter) PMID:24194600
- Sorl1: (TS28, knock-in reporter) PMID:24194600
- Shmt1: (TS28, knock-in reporter) PMID:24194600
- Ppm1a (protein phosphatase 1A, magnesium dependent, alpha isoform): (TS28, knock-in reporter) PMID:24194600
- Atp5po: (TS28, knock-in reporter) PMID:24194600
- Rbms1: (TS28, knock-in reporter) PMID:24194600
- Parp8 (poly (ADP-ribose) polymerase family, member 8): (TS28, knock-in reporter) PMID:24194600
- Ube2b: (TS28, knock-in reporter) PMID:24194600
- Rimoc1: (TS28, knock-in reporter) PMID:24194600
- Bex6: (TS28, knock-in reporter) PMID:24194600
- Mars2: (TS28, knock-in reporter) PMID:24194600
- Cdc42: (TS28, knock-in reporter) PMID:24194600
- Icam1: (TS24, immunohistochemistry) PMID:11238592; (TS25, immunohistochemistry) PMID:11238592; 1 more
- Pes1: (TS28, knock-in reporter) PMID:24194600
- Wbp1l: (TS28, knock-in reporter) PMID:24194600
- Dnase1l2: (TS28, knock-in reporter) PMID:24194600
- Pold2: (TS28, knock-in reporter) PMID:24194600
- Parp16 (poly (ADP-ribose) polymerase family, member 16): (TS28, knock-in reporter) PMID:24194600
- Zfp148: (TS28, knock-in reporter) PMID:24194600
- Ppp1r9b: (TS28, knock-in reporter) PMID:24194600
- Fscn1: (TS28, knock-in reporter) PMID:24194600
- Rab11fip5: (TS28, knock-in reporter) PMID:24194600
- Snx3: (TS28, knock-in reporter) PMID:24194600
- Trpc6 (transient receptor potential cation channel, subfamily C, member 6): (TS28, knock-in reporter) PMID:24194600
- Eif4h: (TS28, knock-in reporter) PMID:24194600
- Sart1: (TS28, knock-in reporter) PMID:24194600
- Eef1akmt2: (TS28, knock-in reporter) PMID:24194600
- Pptc7: (TS28, knock-in reporter) PMID:24194600
- Il7r: (TS25, immunohistochemistry) PMID:10330270; (TS24, immunohistochemistry) PMID:22354913
- Esrra: (TS28, knock-in reporter) PMID:24194600
- Timp3: (TS28, knock-in reporter) PMID:24194600
- Lgals3: (TS28, knock-in reporter) PMID:24194600
- Tmx2: (TS28, knock-in reporter) PMID:24194600
- Ntaq1: (TS28, knock-in reporter) PMID:24194600
- Ms4a3: (TS28, immunohistochemistry) PMID:15704002
- Parp9 (poly (ADP-ribose) polymerase family, member 9): (TS28, RNA in situ) PMID:18069692
- Zbtb4: (TS28, knock-in reporter) PMID:24194600
- Rufy3 (RUN and FYVE domain containing 3): (TS28, knock-in reporter) PMID:24194600
- Itgax: (TS25, immunohistochemistry) PMID:10330270
- Rbl2: (TS28, knock-in reporter) PMID:24194600
- Gpr87 (G protein-coupled receptor 87): (TS28, knock-in reporter) PMID:24194600
- Pank3: (TS28, knock-in reporter) PMID:24194600
- Cct4: (TS28, knock-in reporter) PMID:24194600
- Lpar1: (TS28, knock-in reporter) PMID:24194600
- Usp3: (TS28, knock-in reporter) PMID:24194600
- Mtmr3: (TS28, knock-in reporter) PMID:24194600
- Prpf6: (TS28, knock-in reporter) PMID:24194600
- Hsf1: (TS28, knock-in reporter) PMID:24194600

Further genes annotated to more specific terms (2):
Ptprc, Rgs13
